# manchette

Organism: Homo sapiens
Source: Gene Ontology annotations
Aspect: cellular component
Evidence codes: IBA biological aspect of ancestor; IEA electronic annotation; ISS sequence or structural similarity

A tubular array of microtubules that extends from the perinuclear ring surrounding the spermatid nucleus to the flagellar axoneme. The manchette may also contain F-actin filaments.

Genes annotated directly (7):
- MEIG1 (meiosis/spermiogenesis associated 1): is active in, IBA
- ODF1 (outer dense fiber of sperm tails 1): is active in, IBA | located in, ISS
- RIMBP3 (RIMS binding protein 3): colocalizes with, IBA
- RIMBP3B (RIMS binding protein 3B): colocalizes with, IBA
- RIMBP3C (RIMS binding protein 3C): colocalizes with, IBA
- SPEF2 (sperm flagellar and cilia associated 2): is active in, IBA | part of, ISS
- SPMIP6 (sperm microtubule inner protein 6): is active in, IBA | located in, ISS; IEA

Genes annotated directly: located in, IEA (5):
DNAI1, LZTFL1, PACRG, SNAPIN, STRBP

Genes annotated directly: located in, ISS (5):
TMCO5A, CFAP53, LRGUK, IFT88, PPP1R42

Genes annotated directly: located in, ISS; IEA (7):
CCDC42, CFAP221, IFT20, DRC9, CCDC181, SPAG17, STK33

Identifier: GO:0002177
Parent terms: is a cellular anatomical structure; part of microtubule cytoskeleton
